GO term: cellular response to interleukin-17
Species: Canis lupus familiaris
Database: Gene Ontology annotations
Description: Any process that results in a change in state or activity of a cell (in terms of movement, secretion, enzyme production, gene expression, etc.) as a result of an interleukin-17 stimulus.
Identifier: GO:0097398
Synonyms: cellular response to IL-17
Parent terms: is a cellular response to cytokine stimulus; is a response to interleukin-17
Child terms with annotated genes: interleukin-17-mediated signaling pathway (11)
Aspect: biological process
Evidence codes: IEA electronic annotation

Genes annotated directly: involved in, IEA (4):
SOCS3, NFKBIZ, TRAF3IP2, CXCL10

Further genes annotated to more specific terms (10):
- IKBKE (inhibitor of nuclear factor kappa B kinase subunit epsilon)
- IL17RA (interleukin 17 receptor A)
- IL17RB (interleukin 17 receptor B)
- IL17RD (interleukin 17 receptor D)
- IL17RE (interleukin 17 receptor E)
- IL17REL (interleukin 17 receptor E like)
- NOTCH1 (notch receptor 1)
- TRAF2 (TNF receptor associated factor 2)
- TRAF5 (TNF receptor associated factor 5)
- USP25 (ubiquitin specific peptidase 25)
